# ZNF695

Organism: Homo sapiens
Source: Enrichr library BioPlex 2017
Set type: proteins that physically interact with the named protein or belong to its complex
Resource: http://bioplex.hms.harvard.edu/

Genes (10):
- ACTB (actin beta)
- HECTD1 (HECT domain E3 ubiquitin protein ligase 1)
- SAV1 (salvador family WW domain containing protein 1)
- STK3 (serine/threonine kinase 3)
- STK4 (serine/threonine kinase 4)
- TRIM24 (tripartite motif containing 24)
- TRIM28 (tripartite motif containing 28)
- TUBA1A (tubulin alpha 1a)
- TUBB3 (tubulin beta 3 class III)
- ZYG11A (zyg-11 family member A, cell cycle regulator)
